Lonchophylla mordax: curated Gene Ontology annotations
Source: UniProt-GOA
Evidence codes: ISS sequence or structural similarity

mitochondrial inner membrane (cellular component, GO:0005743)
- MT-CYB (Cytochrome b): located in, ISS
